Organism: Mus musculus
Source: Alliance of Genome Resources curated wild-type expression
Aspect: anatomical structure

Genes expressed here (30):
- Arg1 (arginase, liver): (TS25, RNA in situ) PMID:12049781; (TS27, RNA in situ) PMID:12049781
- Col11a1 (collagen, type XI, alpha 1): (TS24, immunohistochemistry) PMID:11246003
- Cxcl12 (C-X-C motif chemokine ligand 12): (TS24, immunohistochemistry) PMID:18648536
- Dgkq (diacylglycerol kinase, theta): (TS26, immunohistochemistry) PMID:24079595; (TS24, immunohistochemistry) PMID:24079595
- Eps8 (EGFR pathway substrate 8): (TS25, RNA in situ) PMID:7566980; (TS24, RNA in situ) PMID:7566980
- Esrra (estrogen related receptor, alpha): (TS25, RNA in situ) PMID:9271417
- Ezh2 (enhancer of zeste 2 polycomb repressive complex 2 subunit): (TS24, immunohistochemistry) PMID:21630475; (TS25, immunohistochemistry) PMID:21630475; 1 more
- G6pc1 (glucose-6-phosphatase catalytic subunit 1): (TS27, RNA in situ) PMID:9750160
- Gaa (glucosidase, alpha, acid): (TS28, RNA in situ) PMID:10233847
- Gcg (glucagon): (TS24, immunohistochemistry) PMID:23027401
- Gdnf (glial cell line derived neurotrophic factor): (TS26, RNA in situ) PMID:9448325
- Gfra1 (glial cell line derived neurotrophic factor family receptor alpha 1): (TS26, RNA in situ) PMID:9448325
- Gfra2 (glial cell line derived neurotrophic factor family receptor alpha 2): (TS26, RNA in situ) PMID:9448325
- Gfra3 (glial cell line derived neurotrophic factor family receptor alpha 3): (TS26, RNA in situ) PMID:9448325
- Gip (gastric inhibitory polypeptide): (TS24, immunohistochemistry) PMID:23027401
- Gja1 (gap junction protein, alpha 1): (TS26, immunohistochemistry) PMID:12435353
- Gpx2 (glutathione peroxidase 2): (TS24, RNA in situ) PMID:21323725; (TS26, RNA in situ) PMID:21323725
- Hmgb1 (high mobility group box 1): (TS24, immunohistochemistry) PMID:19679874
- Med1 (mediator complex subunit 1): (TS28, RNA in situ) PMID:9325263
- Nme2 (NME/NM23 nucleoside diphosphate kinase 2): (TS26, RNA in situ) PMID:10452942
- Nrg1 (neuregulin 1): (TS26, RNA in situ) PMID:8302832
- Nrtn (neurturin): (TS26, RNA in situ) PMID:9448325
- Ret (ret proto-oncogene): (TS26, RNA in situ) PMID:9448325
- Sgpl1 (sphingosine phosphate lyase 1): (TS26, immunohistochemistry) PMID:23041657
- Shc4 (SHC (Src homology 2 domain containing) family, member 4): (TS24, immunohistochemistry) PMID:21117147
- Slc12a2 (solute carrier family 12, member 2): (TS26, RNA in situ) PMID:11287208
- Sox9 (SRY (sex determining region Y)-box 9): (TS24, RNA in situ) PMID:9119111
- Tgm2 (transglutaminase 2, C polypeptide): (TS24, immunohistochemistry) PMID:23896968; (TS26, immunohistochemistry) PMID:23896968
- Tgs1 (trimethylguanosine synthase 1): (TS24, immunohistochemistry) PMID:22982455
- Thbd (thrombomodulin): (TS28, immunohistochemistry) PMID:28306049; (TS23, immunohistochemistry) PMID:28306049; 4 more

Further genes annotated to more specific terms (218):
Gata4, Kif26a, Pdgfa, Lgr4, Lamb2, Nfe2l2, M6pr, Aldh1a1, Isl1, Ceacam1, Il6, Gpx7, Tlr4, Epcam, Lyz1, Bmpr1a, Slc4a10, Tac1, Adcy3, Qsox1, Rbm19, Cd2ap, Dsc2, Ncoa1, Ptprh,
Ptpn18, Calca, Pten, Zeb1, Cdh1, Abcf1, Nusap1, Tmprss2, Kras, Mxd1, Itga4, Hoxd13, Alox5, Aspm, Notch4, Cdkn1a, Myo1a, Tjp1, Grp, Vil1, Lama1, Pparg, Pls3, Lfng, Shh,
Lcp1, Adamts15, Foxa2, Parp14, Rras2, Sbds, Pls1, Sema4g, Prkn, Pam16, Muc2, Sp1, Lgr5, Hes7, Ctnnb1, Psap, Tacstd2, Atp1a1, Spire2, Shroom2, Msi1, Dclk1, Hes1, Trp63, Stau1,
Extl3, Ptpn23, Lims1, Rbm8a2, Jag2, Wnt4, Scin, Slc1a4, Notch1, Fgf9, Bmpr2, Chga, Bmp7, Myo7a, Ccn2, Reg3b, Reg1, Spink1, Apob, Lyz2, Creb3l3, Stk11, Retnlb, Ocln, Nherf1,
Cdh4, Gpa33, Atp1b1, Igsf8, Mrc1, Neurog3, Dll1, Hnf4g, Mir205hg, Cdx1, Il7, Foxf1, Gsn, Fgfbp1, Vbp1, Dlg1, Igf2r, Ihh, Trpv1, Myh9, Asah2, Ghrl, Ctnna1, Slc10a2, Csrp2,
Myh14, Tfec, Slc6a14, Map3k7, Hes5, Mrtfa, Hr, Adgre1, Apoa1, Itga2, Rfng, Dusp5, Sst, Tlr9, Rgma, Cdkn1c, Aldh1a3, Dll4, Pcna, Elf3, Hes6, Ezr, Stk16, Flcn, Psca,
Edn1, Mrtfb, Cdx2, Reg3g, Bco1, Acta2, Saa1, Lgals7, Tnmd, Syt1, Hint1, Krt8, Liph, Plagl2, Krt19, Lmo4, Ccn5, Clu, Lgals9, Mki67, Axl, Grpr, Lamc2, Bmp2, Ca12,
Fgfr2, Hoxd1, Vsir, Itln1, Tff3, Appl2, Tnc, Ar, Hnf4a, Notch2, Arf6, Pde11a, Ndrg2, Mir200b, Klf6, Smad3, Hltf, Pdx1, Parp9, Nedd1, Sct, Col23a1, Fn1, Fosl2, Bcam,
Pla2g1b, Adh1, Pou2f3, Spry2, Mfng, Notch3, Jag1, Klf5, Itgb1, Cck, Mdk, Gata6, Pde2a, Gnat3, Malrd1, Acvr1, Tmprss15, Foxa1

Structure: intestine mucosa
Identifier: EMAPA:35440
Parent terms: is a alimentary system mucosa; part of intestine; part of intestine wall
Child terms with annotated genes: intestine muscularis mucosa (3); large intestine mucosa (91); small intestine mucosa (179); intestine lamina propria (25)
